Early-erythroblast, Bone marrow
Homo sapiens, CellMarker 2.0

Papers: Hematopoietic differentiation is characterized by a transient peak of entropy at a single-cell level. BMC biology 2022 (PMID 35260165)
Tissue: Bone marrow
Condition: normal

Marker genes (2):
- AHSP (alpha hemoglobin stabilizing protein): experiment (PMID 35260165)
- TMEM14C (transmembrane protein 14C): experiment (PMID 35260165)
